female infertility
Mus musculus, Mouse Genome Informatics, Mammalian Phenotype annotations of single-gene genotypes

physiological inability of a female organism to produce live offspring

Identifier: MP:0001926
Synonyms: female infertile; female sterile; female sterility
Parent terms: is a infertility; is a abnormal female reproductive system physiology

Genes whose perturbation gives this phenotype (424):
- 1700028K03Rik: 1700028K03Rik<em1Jzc>/1700028K03Rik<em1Jzc> PMID:30949703
- 4930447C04Rik: 4930447C04Rik<em1Amp>/4930447C04Rik<em1Amp> PMID:27796301; 4930447C04Rik<em1(IMPC)Bay>/4930447C04Rik<em1(IMPC)Bay>
- Aaas: Aaas<tm1Ahue>/Aaas<tm1Ahue> PMID:16479006
- Abca1: Abca1<tm1Jdm>/Abca1<tm1Jdm> PMID:10878804
- Abcg5: Abcg5<tm1Plo>/Abcg5<tm1Plo> PMID:23180829; Abcg5<trac>/Abcg5<trac> PMID:19846887
- Abcg8: Abcg8<tm1Elk>/Abcg8<tm1Elk> PMID:23180829; Abcg8<tm1b(KOMP)Wtsi>/Abcg8<tm1b(KOMP)Wtsi>
- Acox1: Acox1<tm1Jkr>/Acox1<tm1Jkr> PMID:8798738; Acox1<em1(IMPC)Bay>/Acox1<em1(IMPC)Bay>
- Actl6b: Actl6b<em1(IMPC)J>/Actl6b<em1(IMPC)J>
- Acvr2a (activin receptor IIA): Acvr2a<tm1Zuk>/Acvr2a<tm1Zuk> PMID:7885474
- Adad2: Adad2<em1(IMPC)J>/Adad2<em1(IMPC)J>
- Adgrd1: Adgrd1<tm1b(EUCOMM)Wtsi>/Adgrd1<tm1b(EUCOMM)Wtsi>
- Adrm1: Adrm1<Gt(OST128063)Lex>/Adrm1<Gt(OST128063)Lex> PMID:21048919
- Aff1: Aff1<Rob>/Aff1<+> PMID:12629167
- Afp: Afp<tm2Ibmm>/Afp<tm2Ibmm> PMID:12297623; Afp<tm1Ibmm>/Afp<tm1Ibmm> PMID:12297623
- Agpat1: Agpat1<tm1Garg>/Agpat1<tm1Garg> PMID:28973305
- Akr1a1: Akr1a1<Gt(OST222400)Lex>/Akr1a1<Gt(OST222400)Lex> PMID:20410296
- Ambp (alpha 1 microglobulin/bikunin precursor): Ambp<tm1Miya>/Ambp<tm1Miya> PMID:11243855; Ambp<tm1Kkm>/Ambp<tm1Kkm> PMID:11145954
- Anapc7: Anapc7<em1(IMPC)J>/Anapc7<em1(IMPC)J>
- Antxr1: Antxr1<tm1.2Lepp>/Antxr1<tm1.2Lepp> PMID:19617532
- Antxr2: Antxr2<tm1.2Lepp>/Antxr2<tm1.2Lepp> PMID:19617532; Antxr2<tm1.1Jkit>/Antxr2<tm1.1Jkit> PMID:22529944
- Ap3b1: Ap3b1<pe>/Ap3b1<pe>
- Ar (androgen receptor): Ar<Tfm-Jms>/Ar<Tfm-Jms> PMID:7967466
- Arid5b: Arid5b<tm1Pjh>/Arid5b<tm1Pjh> PMID:11483573
- Arnt: Arnt<tm1Bra>/Arnt<tm1Bra> PMID:14764592
- Arv1: Arv1<tm1.2Radr>/Arv1<tm1.2Radr> PMID:26479315
- Ash1l: Ash1l<Gt(AL0395)Wtsi>/Ash1l<Gt(AL0395)Wtsi> PMID:26333994
- at: at/at
- Atf4: Atf4<tm1Tow>/Atf4<tm1Tow> PMID:11806972
- Atm: Atm<tm1Awb>/Atm<tm1Awb> PMID:8689683; Atm<tm1Bal>/Atm<tm1Bal> PMID:8843194; Atm<tm1Fwa>/Atm<tm1Fwa> PMID:10716718
- Atp7a: Atp7a<Mo-blo>/Atp7a<Mo-blo>
- Atxn7: Atxn7<tm1Hzo>/Atxn7<+> PMID:12575948
- Bdnf: Bdnf<tm2(Ntf5)Jae>/Bdnf<tm2(Ntf5)Jae> PMID:10725924
- Bmal1: Bmal1<tm1Bra>/Bmal1<tm1Bra> PMID:19056819
- Bmi1: Bmi1<tm1Brn>/Bmi1<tm1Brn> PMID:30906217
- Bmpr1b: Bmpr1b<tm1Kml>/Bmpr1b<tm1Kml> PMID:11416163; Bmpr1b<Tn(sb-lacZ,GFP)IR3.PV50Jtak>/Bmpr1b<Tn(sb-lacZ,GFP)IR3.PV50Jtak> PMID:16179923; Bmpr1b<em1(IMPC)Mbp>/Bmpr1b<em1(IMPC)Mbp>
- Bnc1: Bnc1<em1(IMPC)H>/Bnc1<em1(IMPC)H>
- Brca2: Brca2<tm1Cam>/Brca2<tm1Cam> PMID:9537225
- Brwd1 (bromodomain and WD repeat domain containing 1): Brwd1<repro5>/Brwd1<repro5> PMID:18353305; Brwd1<em1(IMPC)Tcp>/Brwd1<em1(IMPC)Tcp>
- Bsg (basigin): Bsg<tm1Tmu>/Bsg<tm1Tmu> PMID:9501026
- Btg4: Btg4<em1Hyfn>/Btg4<em1Hyfn> PMID:27065194; Btg4<em2Hyfn>/Btg4<em2Hyfn> PMID:27065194; Btg4<em1Hyfn>/Btg4<em3Hyfn> PMID:27065194
- Bub1b: Bub1b<tm1Jvd>/Bub1b<tm1Jvd> PMID:15208629
- C1ql2: C1ql2<em1(IMPC)Mbp>/C1ql2<em1(IMPC)Mbp>
- Cacna2d2: Cacna2d2<ent>/Cacna2d2<ent> PMID:14660671; Cacna2d2<em1(IMPC)Mbp>/Cacna2d2<em1(IMPC)Mbp>
- Camk2g: Camk2g<tm1.1Irt>/Camk2g<tm1.1Irt> PMID:19741297
- Camsap3: Camsap3<tm1a(EUCOMM)Wtsi>/Camsap3<tm1a(EUCOMM)Wtsi>
- Cbfa2t2 (CBFA2/RUNX1 translocation partner 2): Cbfa2t2<em1Dare>/Cbfa2t2<em1Dare> PMID:27281218
- Cbs: Cbs<tm1Unc>/Cbs<tm1Unc> PMID:16984962
- Ccdc180: Ccdc180<tm1b(KOMP)Wtsi>/Ccdc180<tm1b(KOMP)Wtsi>
- Ccnb1ip1: Ccnb1ip1<em1(IMPC)Tcp>/Ccnb1ip1<em1(IMPC)Tcp>
- Ccnb3: Ccnb3<em1Sky>/Ccnb3<em1Sky> PMID:30723090
- Ccnd2 (cyclin D2): Ccnd2<tm1Wbg>/Ccnd2<tm1Wbg> PMID:8945475
- Ccnt2: Ccnt2<tm1b(EUCOMM)Wtsi>/Ccnt2<tm1b(EUCOMM)Wtsi>
- Cd9 (CD9 antigen): Cd9<tm1Mek>/Cd9<tm1Mek> PMID:10634791; Cd9<tm1Kudo>/Cd9<tm1Kudo> PMID:10700183
- Cdc20: Cdc20<Gt(XE368)Byg>/Cdc20<tm1Jvd> PMID:20941357
- Cdc23: Cdc23<em1Lwa>/Cdc23<em1Lwa> PMID:37768355
- Cdc25b: Cdc25b<tm1Pjd>/Cdc25b<tm1Pjd> PMID:11912493
- Cdk2 (cyclin dependent kinase 2): Cdk2<tm1Kald>/Cdk2<tm1Kald> PMID:14561402
- Cdk4: Cdk4<tm1Kiyo>/Cdk4<tm1Kiyo> PMID:10490638; Cdk4<tm1Bbd>/Cdk4<tm1Bbd> PMID:10319860; Cdk4<tm1Kiyo>/Cdk4<tm1Kiyo> PMID:16730350; 1 more
- Cdkn1b: Cdkn1b<tm1Ako>/Cdkn1b<tm1Ako> PMID:8646780; Cdkn1b<tm1Kin>/Cdkn1b<tm1Kin> PMID:8646779; Cdkn1b<tm1Mlf>/Cdkn1b<tm1Mlf> PMID:8646781
- Cdkn1c: Cdkn1c<tm1Kat>/Cdkn1c<tm1Kat> PMID:10731669
- Cebpb: Cebpb<tm1Kish>/Cebpb<tm1Kish> PMID:9405372; Cebpb<tm1Pfj>/Cebpb<tm1Pfj> PMID:9303532; Cebpb<tm1Vpo>/Cebpb<tm1Vpo> PMID:9637692
- Celsr1: Celsr1<em1(IMPC)Mbp>/Celsr1<em1(IMPC)Mbp>
- Cep19: Cep19<tm1b(EUCOMM)Hmgu>/Cep19<tm1b(EUCOMM)Hmgu>
- Cep290: Cep290<tm1.1Jgg>/Cep290<tm1.1Jgg>
- Cep70: Cep70<em1(IMPC)Bay>/Cep70<em1(IMPC)Bay>
- Cfap206: Cfap206<em1(IMPC)Mbp>/Cfap206<em1(IMPC)Mbp>
- Cftr: Cftr<tm1Unc>/Cftr<tm1Unc> PMID:1380723; Cftr<tm3Bay>/Cftr<tm3Bay> PMID:7482032
- Cga: Cga<tm1Sac>/Cga<tm1Sac> PMID:7544315
- Chdh: Chdh<tm1b(KOMP)Mbp>/Chdh<tm1b(KOMP)Mbp>
- Chsy3: Chsy3<em2(IMPC)Mbp>/Chsy3<em2(IMPC)Mbp>
- Cks2: Cks2<tm1Sir>/Cks2<tm1Sir> PMID:12714746; Cks2<TgTn(sb-cHS4,Tyr)2525F-2Ove>/Cks2<TgTn(sb-cHS4,Tyr)2525F-2Ove>
- Clcn1: Clcn1<em1(IMPC)Mbp>/Clcn1<em1(IMPC)Mbp>
- Clpp: Clpp<Gt(IST11134F10)Tigm>/Clpp<Gt(IST11134F10)Tigm> PMID:23851121; Clpp<Gt(IST13563G11)Tigm>/Clpp<Gt(IST13563G11)Tigm> PMID:23851121; Clpp<tm1a(EUCOMM)Wtsi>/Clpp<tm1a(EUCOMM)Wtsi>
- Cntd1: Cntd1<tm1e.1(KOMP)Wtsi>/Cntd1<tm1e.1(KOMP)Wtsi> PMID:24891606; Cntd1<em1(IMPC)Mbp>/Cntd1<em1(IMPC)Mbp>
- cod: cod/cod
- Cpa2: Cpa2<tm1b(EUCOMM)Hmgu>/Cpa2<tm1b(EUCOMM)Hmgu>
- Cpa6 (carboxypeptidase A6): Cpa6<em1(IMPC)Bay>/Cpa6<em1(IMPC)Bay>
- Cpeb1: Cpeb1<tm1Rcht>/Cpeb1<tm1Rcht> PMID:11702780
- Crtc1: Crtc1<Gt(XK522)Byg>/Crtc1<Gt(XK522)Byg> PMID:18758446
- Cyp11b1 (cytochrome P450, family 11, subfamily b, polypeptide 1): Cyp11b1<tm1Chjk>/Cyp11b1<tm1Chjk> PMID:19029289
- Cyp19a1: Cyp19a1<tm1Esi>/Cyp19a1<tm1Esi> PMID:10875266; Cyp19a1<tm1Toda>/Cyp19a1<tm1Toda> PMID:11241177; Cyp19a1<tm1Sih>/Cyp19a1<tm1Sih> PMID:9826549
- Cyp27b1: Cyp27b1<tm1Dgo>/Cyp27b1<tm1Dgo> PMID:11416220
- D930020B18Rik (RIKEN cDNA D930020B18 gene): D930020B18Rik<tm1.1(KOMP)Vlcg>/D930020B18Rik<tm1.1(KOMP)Vlcg>
- Dact1: Dact1<tm1Yegc>/Dact1<tm1Yegc> PMID:20145239
- Dazl (deleted in azoospermia-like): Dazl<tm1Hjc>/Dazl<tm1Hjc> PMID:9288969
- Dbf: Dbf/Dbf<+> PMID:9062079
- Ddr2: Ddr2<slie>/Ddr2<slie> PMID:18483174
- Dfb: Dfb/Dfb<+>
- Dguok: Dguok<em1(IMPC)J>/Dguok<em1(IMPC)J>
- Dhcr24: Dhcr24<tm1Lex>/Dhcr24<tm1Lex> PMID:14684813
- Dicer1: Dicer1<em1Psv>/Dicer1<em1Psv> PMID:24209619; Dicer1<em2Psv>/Dicer1<em2Psv> PMID:24209619; Dicer1<em3Psv>/Dicer1<em3Psv> PMID:24209619
- Dip2c: Dip2c<em1Ywz>/Dip2c<em1Ywz> PMID:32707302
- Dlgap5: Dlgap5<tm1Tfts>/Dlgap5<tm1Tfts> PMID:18676373
- Dmc1: Dmc1<tm1Jcs>/Dmc1<tm1Jcs> PMID:9660953; Dmc1<tm1Jcs>/Dmc1<Mei11> PMID:17425408
- Dnaja2: Dnaja2<em1(IMPC)Mbp>/Dnaja2<em1(IMPC)Mbp>
- Dnd1: Dnd1<em1(IMPC)Bay>/Dnd1<em1(IMPC)Bay>
- Dnmt1: Dnmt1<tm1Jrc>/Dnmt1<tm1Jrc> PMID:11290321
- Dnmt3l: Dnmt3l<tm1Bes>/Dnmt3l<tm1Bes> PMID:11719692; Dnmt3l<em1(IMPC)Bay>/Dnmt3l<em1(IMPC)Bay>
- Dppa3: Dppa3<tm1Masu>/Dppa3<tm1Masu> PMID:14654002
- Dpy19l1 (dpy-19 like C-mannosyltransferase 1): Dpy19l1<em1(IMPC)Mbp>/Dpy19l1<em1(IMPC)Mbp>
- Dsg3: Dsg3<sqk>/Dsg3<sqk> PMID:25542773
- Duox2: Duox2<em1(IMPC)Mbp>/Duox2<em1(IMPC)Mbp>
- Dusp7: Dusp7<tm1(KOMP)Wtsi>/Dusp7<tm1(KOMP)Wtsi>
- Ebf2: Ebf2<tm1Ggc>/Ebf2<tm1Ggc> PMID:12466206; Ebf2<em1(IMPC)Mbp>/Ebf2<em1(IMPC)Mbp>
- Eda: Eda<Ta-43H>/Eda<Ta-43H>
- Efr3b: Efr3b<em1(IMPC)Mbp>/Efr3b<em1(IMPC)Mbp>
- Egr1: Egr1<tm1Jmi>/Egr1<tm1Jmi> PMID:8703054; Egr1<tm1Pch>/Egr1<tm1Pch> PMID:9440815; Egr1<tm1The>/Egr1<tm1The> PMID:11739581; 1 more
- Eif4e1b: Eif4e1b<em1Dean>/Eif4e1b<+> PMID:37257918; Eif4e1b<em2Dean>/Eif4e1b<em2Dean> PMID:37257918; Eif4e1b<em3Dean>/Eif4e1b<em3Dean> PMID:37257918
- Elavl2: Elavl2<tm1.2Ysa>/Elavl2<tm1.2Ysa> PMID:31657143
- Elovl5: Elovl5<Gt(DTM098)Byg>/Elovl5<Gt(DTM098)Byg> PMID:18838740
- Emx1: Emx1<tm1.1(KOMP)Vlcg>/Emx1<tm1.1(KOMP)Vlcg>
- Enpp1: Enpp1<em1(IMPC)Ccpcz>/Enpp1<em1(IMPC)Ccpcz>
- Epha1 (Eph receptor A1): Epha1<tm1Sld>/Epha1<tm1Sld> PMID:18802966
- Ercc2: Ercc2<Mhdarco15>/Ercc2<Mhdarco15> PMID:25951169
- Ercc6l: Ercc6l<tm1.2Ajlc>/Ercc6l<+> PMID:30232008
- Esr1: Esr1<tm1Ksk>/Esr1<tm1Ksk> PMID:8248223; Esr1<tm1Geog>/Esr1<tm1Geog> PMID:18339713; Esr1<tm1.1Lja>/Esr1<+> PMID:12351685; 4 more
- Esr2: Esr2<tm1.2Pcn>/Esr2<tm1.2Pcn> PMID:18268329; Esr2<tm1.1Gust>/Esr2<tm1.1Gust> PMID:25848008
- Etv5: Etv5<sco>/Etv5<sco> PMID:24204802
- Ewsr1: Ewsr1<tm1Sblee>/Ewsr1<tm1Sblee> PMID:17415412
- Exo1: Exo1<tm1Wed>/Exo1<tm1Wed> PMID:12629043
- Eya1: Eya1<bor>/Eya1<bor> PMID:10072433
- Fads2: Fads2<tm1Wst>/Fads2<tm1Wst> PMID:19172737
- Fam227b: Fam227b<em1(IMPC)Ccpcz>/Fam227b<em1(IMPC)Ccpcz>
- Fancc (Fanconi anemia, complementation group C): Fancc<tm1Mab>/Fancc<tm1Mab> PMID:8630504
- Fanci: Fanci<em2Szh>/Fanci<em2Szh> PMID:34373449; Fanci<tm1.1Itl>/Fanci<tm1.1Itl> PMID:31219578
- Fancl: Fancl<gcd>/Fancl<gcd> PMID:1924340; Fancl<gcd>/Fancl<tm1Ceb> PMID:12417526; Fancl<tm1Ceb>/Fancl<tm1Ceb> PMID:12417526
- Fbxo22: Fbxo22<tm1b(EUCOMM)Wtsi>/Fbxo22<tm1b(EUCOMM)Wtsi>
- Fbxo43: Fbxo43<tm1.2Kald>/Fbxo43<tm1.2Kald> PMID:28723571
- Fetub: Fetub<tm1Wja>/Fetub<tm1Wja> PMID:23562279
- Fga: Fga<tm1Jld>/Fga<tm1Jld> PMID:7649481
- Fgg: Fgg<tm1Lord>/Fgg<tm1Lord> PMID:15304068
- Figla (folliculogenesis specific basic helix-loop-helix): Figla<tm1Dean>/Figla<tm1Dean> PMID:11023867
- Fimp1: 4930451I11Rik<tm1.1(KOMP)Wtsi>/4930451I11Rik<tm1.1(KOMP)Wtsi>
- fit5: fit5<1R>/fit5<1R>
- Fkbp4 (FK506 binding protein 4): Fkbp4<tm1Dvds>/Fkbp4<tm1Dvds> PMID:16176985; Fkbp4<tm1Shou>/Fkbp4<tm1Shou> PMID:16873445; Fkbp4<tm1Shou>/Fkbp4<tm1Shou> PMID:17142810; 1 more
- Fndc9: Fndc9<tm1.1(KOMP)Vlcg>/Fndc9<tm1.1(KOMP)Vlcg>
- Foxl2 (forkhead box L2): Foxl2<tm1Tre>/Foxl2<tm1Tre> PMID:14736745; Foxl2<tm1Gpil>/Foxl2<tm1Gpil> PMID:15056605; Foxl2<tm4(cre)Tre>/Foxl2<tm4(cre)Tre> PMID:20005806
- Foxn1: Foxn1<nu>/Foxn1<nu> PMID:5980117
- Foxo3: Foxo3<tm1Nmt>/Foxo3<tm1Nmt> PMID:18371339
- Frmd5: Frmd5<tm1b(EUCOMM)Hmgu>/Frmd5<tm1b(EUCOMM)Hmgu>; Frmd5<em#Yuw>/Frmd5<em#Yuw> PMID:38228891
- Fshb: Fshb<tm1Zuk>/Fshb<tm1Zuk> PMID:9020850
- Fshr: Fshr<tm1Mha>/Fshr<tm1Mha> PMID:10803590; Fshr<tm1Saco>/Fshr<tm1Saco> PMID:9811848; Fshr<tm1Saco>/Fshr<+> PMID:11089565; 1 more
- Fzd1: Fzd1<tm1.1Boer>/Fzd1<tm1.1Boer> PMID:22954793
- Fzd4: Fzd4<tm1Nat>/Fzd4<tm1Nat> PMID:16093361
- Gabrb1: Gabrb1<m1Qnma>/Gabrb1<+> PMID:24281383; Gabrb1<m2Qnma>/Gabrb1<+> PMID:24281383
- Gas2l2: Gas2l2<tm1a(KOMP)Wtsi>/Gas2l2<tm1a(KOMP)Wtsi>
- Gatm: Gatm<tm1.1Isb>/Gatm<tm1.1Isb> PMID:23026748; Gatm<tm1b(KOMP)Wtsi>/Gatm<tm1b(KOMP)Wtsi>
- Gcgr: Gcgr<tm1.1(KOMP)Vlcg>/Gcgr<tm1.1(KOMP)Vlcg>
- Gdf9: Gdf9<tm1Zuk>/Gdf9<tm1Zuk> PMID:8849725
- Ggt1: Ggt1<tm1Zuk>/Ggt1<tm1Zuk> PMID:11089562; Ggt1<enu1>/Ggt1<enu1> PMID:9139708
- Gh: Gh<tm1.1(KOMP)Vlcg>/Gh<tm1.1(KOMP)Vlcg>
- Ghr: Ghr<tm1Jjk>/Ghr<tm1Jjk> PMID:12297526
- Gja1: Gja1<tm4Kwi>/Gja1<tm4Kwi> PMID:15282340; Gja1<tm3(Gja5)Kwi>/Gja1<tm3(Gja5)Kwi> PMID:10996788; Gja1<tm7(Gja2)Kwi>/Gja1<tm7(Gja2)Kwi> PMID:17408477
- Gja4: Gja4<tm1Paul>/Gja4<tm1Paul> PMID:9020357
- Gkn1: Gkn1<tm1.1(KOMP)Vlcg>/Gkn1<tm1.1(KOMP)Vlcg>
- Gmnc: Gmnc<tm1.1Strc>/Gmnc<tm1.1Strc> PMID:26933123
- Gnl1 (guanine nucleotide binding protein-like 1): Gnl1<em1(IMPC)Tcp>/Gnl1<em1(IMPC)Tcp>
- Gnrhr: Gnrhr<Gt(181A6)Cmhd>/Gnrhr<Gt(181A6)Cmhd> PMID:20068010; Gnrhr<tm2.1(GNRHR)Djb>/Gnrhr<tm2.1(GNRHR)Djb> PMID:34939930
- Hbb: Hbb<d4>/Hbb<d4> PMID:3839762
- Hdlk: Hdlk/Hdlk
- Hectd3: Hectd3<tm1(NCOM)Cmhd>/Hectd3<tm1(NCOM)Cmhd>
- Helq: Helq<em1(IMPC)Mbp>/Helq<em1(IMPC)Mbp>
- Herc2 (HECT and RLD domain containing E3 ubiquitin protein ligase 2): Herc2<jdf2-3R>/Herc2<jdf2-3R>; Herc2<jdf2-1R>/Herc2<jdf2-1R>; Herc2<jdf2-2R>/Herc2<jdf2-2R>; 1 more
- Hfm1: Hfm1<Gt(OST347241)Lex>/Hfm1<Gt(OST347241)Lex> PMID:23555294
- Hi: Hi/Hi
- Hk1: Hk1<dea>/Hk1<dea> PMID:11783948
- Hmga2: Hmga2<pg>/Hmga2<pg> PMID:14794889; Hmga2<em1Sson>/Hmga2<em1Sson> PMID:34878116
- hml: hml/hml PMID:21179397
- Hormad1: Hormad1<tm1Rajk>/Hormad1<tm1Rajk> PMID:21079677; Hormad1<tm1Atot>/Hormad1<tm1Atot> PMID:21478856; Hormad1<tm1.2Atot>/Hormad1<tm1.2Atot> PMID:21478856
- Hoxa: Hoxa<tm1.1Ssp>/Hoxa<tm1.1Ssp> PMID:23760953
- Hoxa10: Hoxa10<tm1Rilm>/Hoxa10<tm1Rilm> PMID:7700356
- Hoxa11: Hoxa11<tm1Ssp>/Hoxa11<tm1Ssp> PMID:7789268; Hoxa11<tm1Mrc>/Hoxa11<tm1Mrc> PMID:12217321; Hoxa11<tm2.1(Hoxa13)Ssp>/Hoxa11<tm2.1(Hoxa13)Ssp> PMID:11688568; 3 more
- Hoxa13: Hoxa13<Hd>/Hoxa13<Hd> PMID:10569982
- hpc: hpc/hpc PMID:6841964
- Hr (Hr, lysine demethylase and nuclear receptor corepressor): Hr<rh-Y>/Hr<rh-Y> PMID:9832316
- Hsf1: Hsf1<tm1Miv>/Hsf1<tm1Miv> PMID:12112007; Hsf1<tm1Ijb>/Hsf1<tm1Ijb> PMID:10545106
- Igf2r: Igf2r<tm1Stw>/Igf2r<+> PMID:8001817
- Il11: Il11<tm1Moto>/Il11<tm1Moto> PMID:36424386; Il11<tm2Moto>/Il11<tm2Moto> PMID:36424386
- Il11ra1: Il11ra1<tm1Wehi>/Il11ra1<tm1Wehi> PMID:9310465; Il11ra1<tm1Gos>/Il11ra1<tm1Gos> PMID:15499555
- Il2rb: Il2rb<tm1b(EUCOMM)Hmgu>/Il2rb<tm1b(EUCOMM)Hmgu>
- Il3: Il3<tm1.1(KOMP)Mbp>/Il3<tm1.1(KOMP)Mbp>
- Il6st: Il6st<tm1Ard>/Il6st<tm1Ard> PMID:11457894
- inft3: inft3/inft3 PMID:12955145
- inft7: inft7/inft7 PMID:12955145
- Inha: Inha<tm1Bay>/Inha<tm1Bay> PMID:1448148
- Inhba: Inhba<tm2Zuk>/Inhba<tm2Zuk> PMID:10932194
- Insl3: Insl3<tm1Par>/Insl3<tm1Par> PMID:10391220
- Insl5: Insl5<tm1Imad>/Insl5<tm1Imad> PMID:22822165
- Irs2: Irs2<tm1Mfw>/Irs2<tm1Mfw> PMID:11014193
- Izumo1r: Izumo1r<tm1.1Salb>/Izumo1r<tm1.1Salb>; Izumo1r<tm2a(KOMP)Wtsi>/Izumo1r<tm2a(KOMP)Wtsi>; Izumo1r<tm1b(KOMP)Wtsi>/Izumo1r<tm1b(KOMP)Wtsi>; 2 more
- Jade1: Jade1<tm1b(KOMP)Wtsi>/Jade1<tm1b(KOMP)Wtsi>
- Jag2: Jag2<sm>/Jag2<sm>
- Kash5: Kash5<tm1b(KOMP)Wtsi>/Kash5<tm1b(KOMP)Wtsi> PMID:24062341; Kash5<em1(IMPC)J>/Kash5<em1(IMPC)J>
- Kbtbd2: Kbtbd2<m1Btlr>/Kbtbd2<m1Btlr> PMID:27708159
- Kdm1b: Kdm1b<tm1.1Tche>/Kdm1b<tm1.1Tche> PMID:19727073
- Kdm3b: Kdm3b<tm1Jxu>/Kdm3b<tm1Jxu> PMID:25892958
- Kdm5b (lysine demethylase 5B): Kdm5b<Gt(RRO123)Byg>/Kdm5b<Gt(RRO123)Byg> PMID:24802759
- Kif18a: Kif18a<gcd2>/Kif18a<gcd2> PMID:16822657
- Kif19a: Kif19a<tm1Noh>/Kif19a<tm1Noh> PMID:23168168
- Kif6: Kif6<em1(IMPC)Ccpcz>/Kif6<em1(IMPC)Ccpcz>
- Kiss1: Kiss1<tm1Rla>/Kiss1<tm1Rla> PMID:17595229
- Kiss1r: Kiss1r<tm1Coll>/Kiss1r<tm1Coll> PMID:14573733; Kiss1r<tm1Gstn>/Kiss1r<tm1Gstn> PMID:14652023; Kiss1r<tm1Rla>/Kiss1r<tm1Rla> PMID:17595229; 2 more
- Kit (Kit proto-oncogene receptor tyrosine kinase): Kit<W-ei>/Kit<W-ei>; Kit<W-pw>/Kit<+>; Kit<W-pw>/Kit<W-v>; 3 more
- Kitl: Kitl<Sl-pan>/Kitl<Sl-pan> PMID:7683280; Kitl<Sl-pan>/Kitl<Sl-pan> PMID:7533739; Kitl<Sl-3R>/Kitl<Sl-12R>; 2 more
- Kmt2c: Kmt2c<tm1.1Jwle>/Kmt2c<tm1.1Jwle> PMID:17021013
- Kpna2: Kpna2<em1(IMPC)Mbp>/Kpna2<em1(IMPC)Mbp>
- Kpna6: Kpna6<tm1Bdr>/Kpna6<tm1Bdr> PMID:21479251; Kpna6<Gt(AJ0609)Wtsi>/Kpna6<Gt(AJ0609)Wtsi> PMID:21479251
- Krt8 (keratin 8): Krt8<tm1Rgo>/Krt8<tm1Rgo> PMID:7528156
- Lats1: Lats1<tm1Tx>/Lats1<tm1Tx> PMID:9988269
- Lbr: Lbr<Gt(XE569)Byg>/Lbr<Gt(XE569)Byg> PMID:18621876
- Lep: Lep<ob>/Lep<ob> PMID:17550780; Lep<ob>/Lep<ob> PMID:12000791; Lep<ob>/Lep<ob> PMID:6393185; 2 more
- Lepr: Lepr<db-Pas>/Lepr<db-Pas> PMID:3882910; Lepr<db>/Lepr<db> PMID:12594516; Lepr<db-2J>/Lepr<db-2J> PMID:378276; 7 more
- Lfng: Lfng<tm1Grid>/Lfng<tm1Grid> PMID:16436621; Lfng<tm1Rjo>/Lfng<tm1Rjo> PMID:15659488
- Lhb: Lhb<tm1Kmr>/Lhb<tm1Kmr> PMID:17350160
- Lhcgr: Lhcgr<tm1Hht>/Lhcgr<tm1Hht> PMID:11145748; Lhcgr<tm1Zmlei>/Lhcgr<tm1Zmlei> PMID:11145749
- Lhfpl2: Lhfpl2<vgim>/Lhfpl2<vgim>
- Lhx3: Lhx3<tm1.1Sjr>/Lhx3<tm1.1Sjr> PMID:21149718
- Lhx8: Lhx8<tm1Lmgd>/Lhx8<tm1Lmgd> PMID:18509161
- Lhx9: Lhx9<tm1Lmgd>/Lhx9<tm1Lmgd> PMID:10706291; Lhx9<tm1.1(cre/ERT2)Gan>/Lhx9<tm1.1(cre/ERT2)Gan> PMID:25112520
- Lif: Lif<tm1Stw>/Lif<tm1Stw> PMID:1522892; Lif<tm1Phb>/Lif<tm1Phb> PMID:10935540
- Lmna: Lmna<tm1.1Otin>/Lmna<tm1.1Otin> PMID:29703891
- Lmx1a: Lmx1a<dr-6J>/Lmx1a<dr-6J> PMID:10444330
- Lpin1: Lpin1<fld>/Lpin1<fld> PMID:2050689
- Lrig3: Lrig3<em1(IMPC)Ccpcz>/Lrig3<em1(IMPC)Ccpcz>
- Lsm14b: Lsm14b<tm1b(KOMP)Mbp>/Lsm14b<tm1b(KOMP)Mbp>; Lsm14b<tm1a(KOMP)Mbp>/Lsm14b<tm1a(KOMP)Mbp> PMID:37083226
- Mad2l2: Mad2l2<repro22>/Mad2l2<repro22>; Mad2l2<tm1Ymu>/Mad2l2<tm1Ymu> PMID:23463509; Mad2l2<repro22>/Mad2l2<repro22> PMID:24356953; 1 more
- Marf1: Marf1<Gt(AS0671)Wtsi>/Marf1<Gt(AS0671)Wtsi> PMID:22442484; Marf1<Gt(AS0671)Wtsi>/Marf1<m1Rpg> PMID:22442484; Marf1<m1Rpg>/Marf1<m1Rpg> PMID:22442484
- Mbd1: Mbd1<em1(IMPC)Wtsi>/Mbd1<em1(IMPC)Wtsi>
- mc: mc/mc
- Mcidas: Mcidas<em2(IMPC)Tcp>/Mcidas<em2(IMPC)Tcp>; Mcidas<em1Sroy>/Mcidas<em1Sroy> PMID:30877126
- Mcm8 (minichromosome maintenance 8 homologous recombination repair factor): Mcm8<tm1.1Geno>/Mcm8<tm1.1Geno> PMID:22771120
- Mcm9: Mcm9<Gt(AW0655)Wtsi>/Mcm9<Gt(AW0655)Wtsi> PMID:21987787; Mcm9<tm1.1Geno>/Mcm9<tm1.1Geno> PMID:22771120
- Mcmdc2: Mcmdc2<tm3b(EUCOMM)Hmgu>/Mcmdc2<tm3b(EUCOMM)Hmgu> PMID:27760146
- Mcph1: Mcph1<tm1.2Kali>/Mcph1<tm1.2Kali> PMID:20107607
- Mei1: Mei1<m1Jcs>/Mei1<m1Jcs> PMID:10700192; Mei1<em1(IMPC)Bay>/Mei1<em1(IMPC)Bay>
- mei11b: mei11b/mei11b PMID:12855593
- Meikin: Meikin<tm1Yow>/Meikin<tm1Yow> PMID:25533956
- Meiob: Meiob<tm1.1Ics>/Meiob<tm1.1Ics> PMID:24068956
- Meioc (meiosis specific with coiled-coil domain): Meioc<tm1a(KOMP)Wtsi>/Meioc<tm1a(KOMP)Wtsi> PMID:26742488
- Mir9-3: Mir9-3<tm1Sia>/Mir9-3<tm1Sia> PMID:21368052
- Mirc33: Mirc33<em1Smoc>/Mirc33<em1Smoc> PMID:34135859
- Mirc5: Mirc5<tm1Jae>/Mirc5<tm1Jae> PMID:21844366
- Mitf (melanogenesis associated transcription factor): Mitf<Mi-Crc>/Mitf<Mi-Crc>; Mitf<mi-enu5>/Mitf<mi-enu5> PMID:15081122; Mitf<mi-Mhdabcc2>/Mitf<mi-Mhdabcc2> PMID:15081122; 1 more
- Mlh1: Mlh1<tm1Rak>/Mlh1<tm1Rak> PMID:8674118; Mlh1<tm1Lisk>/Mlh1<tm1Lisk> PMID:8673133; Mlh1<tm1Wed>/Mlh1<tm1Wed> PMID:18337503
- Mlh3: Mlh3<tm1Lpkn>/Mlh3<tm1Lpkn> PMID:12091911; Mlh3<tm1.1(KOMP)Vlcg>/Mlh3<tm1.1(KOMP)Vlcg>
- Mmaa: Mmaa<em1(IMPC)J>/Mmaa<em1(IMPC)J>
- mn: mn/mn
- Morc2b: Morc2b<tm1Jw>/Morc2b<tm1Jw> PMID:29329290
- Mos: Mos<tm1Sia>/Mos<tm1Sia> PMID:8015610
- Mpz: Mpz<ttrr>/Mpz<ttrr>
- Msh4: Msh4<tm1Wed>/Msh4<tm1Wed> PMID:10809667
- Msh5: Msh5<tm1Rak>/Msh5<tm1Rak> PMID:9916805; Msh5<tm1Htr>/Msh5<tm1Htr> PMID:10072381; Msh5<em1Jzc>/Msh5<em1Jzc> PMID:28175301
- Mta2: Mta2<tm1.1Yzha>/Mta2<tm1.1Yzha> PMID:18353770
- Mtcl1: Mtcl1<Gt(AT0556)Wtsi>/Mtcl1<Gt(AT0556)Wtsi> PMID:28283581
- Nadsyn1: Nadsyn1<tm1b(KOMP)Wtsi>/Nadsyn1<tm1b(KOMP)Wtsi>
- Nanos3: Nanos3<tm1Ysa>/Nanos3<tm1Ysa> PMID:12947200
- Nbn: Nbn<tm1Xu>/Nbn<tm1Xu> PMID:11889050
- Ncoa6: Ncoa6<tm1Hhs>/Ncoa6<+> PMID:15143190
- Ndc1: Ndc1<sks>/Ndc1<sks> PMID:3220432
- Nemp1: Nemp1<em1(IMPC)Mbp>/Nemp1<em1(IMPC)Mbp>; Nemp1<em1Hmc>/Nemp1<em1Hmc> PMID:32923640
- Nhlh2: Nhlh2<tm1b(KOMP)Mbp>/Nhlh2<tm1b(KOMP)Mbp>; Nhlh2<em1(IMPC)Mbp>/Nhlh2<em1(IMPC)Mbp>
- Nlrp14 (NLR family, pyrin domain containing 14): Nlrp14<em1(IMPC)Bay>/Nlrp14<em1(IMPC)Bay>
- Nlrp5: Nlrp5<tm1Zbt>/Nlrp5<tm1Zbt> PMID:11062459
- Nobox: Nobox<tm1Rajk>/Nobox<tm1Rajk> PMID:15326356
- Npc1: Npc1<m1N>/Npc1<m1N> PMID:15105438
- Npr2: Npr2<tm1Gar>/Npr2<tm1Gar> PMID:15572448; Npr2<pwe>/Npr2<pwe> PMID:23065701
- Nr5a1 (nuclear receptor subfamily 5, group A, member 1): Nr5a1<tm1.1Hain>/Nr5a1<tm1.1Hain> PMID:21820362
- Nrip1: Nrip1<tm1Mpk>/Nrip1<tm1Mpk> PMID:11100122
- Ntf3: Ntf3<tm1Tojo>/Ntf3<tm1Tojo> PMID:7712171
- Ntf5: Ntf5<tm1b(EUCOMM)Hmgu>/Ntf5<tm1b(EUCOMM)Hmgu>
- Ntmt1: Ntmt1<tm1(NCOM)Mfgc>/Ntmt1<tm1(NCOM)Mfgc> PMID:25843235
- Nup62cl: Nup62cl<em1(IMPC)J>/Nup62cl<em1(IMPC)J>
- Oca2: Oca2<p-12DTR>/Oca2<p-12DTR> PMID:8601493
- Olfm1: Olfm1<tm1.1Lex>/Olfm1<tm1.1Lex> PMID:26107991
- Ooep: Ooep<Gt(139A2)Cmhd>/Ooep<Gt(139A2)Cmhd> PMID:18804437; Ooep<tm1Miya>/Ooep<tm1Miya> PMID:20590823
- Pabpc1l: Pabpc1l<tm1.1Esel>/Pabpc1l<tm1.1Esel> PMID:22621333; Pabpc1l<tm1a(EUCOMM)Wtsi>/Pabpc1l<tm1a(EUCOMM)Wtsi>
- Pabpn1l: Pabpn1l<tm1a(EUCOMM)Wtsi>/Pabpn1l<tm1a(EUCOMM)Wtsi>; Pabpn1l<em1Hyfn>/Pabpn1l<em1Hyfn> PMID:32558204
- Padi6: Padi6<tm1.1Jgo>/Padi6<tm1.1Jgo> PMID:17587491; Padi6<tm1b(KOMP)Wtsi>/Padi6<tm1b(KOMP)Wtsi>
- Pah: Pah<em1(IMPC)Tcp>/Pah<em1(IMPC)Tcp>
- Pank2: Pank2<em1(IMPC)Ccpcz>/Pank2<em1(IMPC)Ccpcz>
- Parp12: Parp12<tm1.1(KOMP)Vlcg>/Parp12<tm1.1(KOMP)Vlcg>
- Patz1: Patz1<tm1Pchi>/Patz1<tm1Pchi> PMID:18241078
- Pax8: Pax8<tm1Pgr>/Pax8<tm1Pgr> PMID:17082261
- Pcyt1b: Pcyt1b<tm1Mkar>/Pcyt1b<tm1Mkar> PMID:15143167; Pcyt1b<tm1Mkar>/Pcyt1b<+> PMID:15143167
- Pde3a: Pde3a<tm1Vman>/Pde3a<tm1Vman> PMID:15254586
- Pdp1 (pyruvate dehydrogenase phosphatase catalytic subunit 1): Pdp1<em1(IMPC)Mbp>/Pdp1<em1(IMPC)Mbp>
- Pfkfb4: Pfkfb4<tm1b(KOMP)Wtsi>/Pfkfb4<tm1b(KOMP)Wtsi>
- Pgr: Pgr<tm1Bwo>/Pgr<tm1Bwo> PMID:7557380; Pgr<tm1Omc>/Pgr<tm1Omc> PMID:10976068; Pgr<tm1Lyd>/Pgr<tm1Lyd> PMID:12403837; 2 more
- Pkd1l2: Pkd1l2<tm1b(KOMP)Mbp>/Pkd1l2<tm1b(KOMP)Mbp>
- Plcb1: Plcb1<em1(IMPC)Mbp>/Plcb1<em1(IMPC)Mbp>
- Poc1a: Poc1a<tm1.1(KOMP)Mbp>/Poc1a<tm1.1(KOMP)Mbp>
- Por: Por<tm3Ding>/Por<tm3Ding> PMID:20375200
- Postn: Postn<tm1Sjc>/Postn<tm1Sjc> PMID:16314533
- Ppp1r13l: Ppp1r13l<wa3-J>/Ppp1r13l<wa3-J>
- Prdm14: Prdm14<tm1Sait>/Prdm14<tm1Sait> PMID:18622394; Prdm14<tm1b(EUCOMM)Wtsi>/Prdm14<tm1b(EUCOMM)Wtsi>
- Prdm9: Prdm9<tm1Ymat>/Prdm9<tm1Ymat> PMID:16292313; Prdm9<repro7>/Prdm9<repro7>; Prdm9<tm1Ymat>/Prdm9<tm1Ymat> PMID:33097538
- Prkar1a: Prkar1a<tm1.1Geno>/Prkar1a<+> PMID:27589370
- Prkra: Prkra<rep>/Prkra<rep> PMID:22194846
- Prl: Prl<tm1Hmn>/Prl<tm1Hmn> PMID:9384572
- Prl4a1: Prl4a1<tm1Soar>/Prl4a1<tm1Soar> PMID:15545614
- Prlr (prolactin receptor): Prlr<tm1Cnp>/Prlr<tm1Cnp> PMID:9009200
- Prop1: Prop1<df>/Prop1<df> PMID:8934515
- Prr19: Prr19<em1Atot>/Prr19<em1Atot> PMID:32555348
- Psen1: Psen1<tm1.1Ruvi>/Psen1<tm1.1Ruvi> PMID:22459153
- Ptch1: Ptch1<mes>/Ptch1<mes>
- Ptger2 (prostaglandin E receptor 2 (subtype EP2)): Ptger2<tm1.1(KOMP)Vlcg>/Ptger2<tm1.1(KOMP)Vlcg>
- Ptgs2: Ptgs2<tm1Jed>/Ptgs2<tm1Jed> PMID:7477380; Ptgs2<tm1Unc>/Ptgs2<tm1Unc> PMID:10342859; Ptgs2<tm1Unc>/Ptgs2<tm1Unc> PMID:10954756
- Pth2: Pth2<tm1Vlcg>/Pth2<tm1Vlcg> PMID:18483145
- Ptpn6: Ptpn6<me-B2>/Ptpn6<me-B2> PMID:21435452
- Ptx3: Ptx3<tm1Zuk>/Ptx3<tm1Zuk> PMID:12040004; Ptx3<tm1Mant>/Ptx3<tm1Mant> PMID:14998931
- Rabl2 (RAB, member RAS oncogene family-like 2): Rabl2<tm1.1(KOMP)Wtsi>/Rabl2<tm1.1(KOMP)Wtsi>
- Rad21l: Rad21l<tm1Yow>/Rad21l<tm1Yow> PMID:24589552
- Rad50: Rad50<tm4.1Jpt>/Rad50<+> PMID:24532689
- Rad51c: Rad51c<tm1Sks>/Rad51c<tm1.1Sks> PMID:17312021
- Ranbp9: Ranbp9<Gt(RHA056)Byg>/Ranbp9<Gt(RHA056)Byg> PMID:21561988
- Rbpms2: Rbpms2<em1(IMPC)J>/Rbpms2<em1(IMPC)J>
- Rec114: Rec114<tm1(KOMP)Wtsi>/Rec114<tm1(KOMP)Wtsi> PMID:30569039
- Rec8: Rec8<tm1Mjm>/Rec8<tm1Mjm> PMID:15935783
- Reln: Reln<em1(IMPC)Mbp>/Reln<em1(IMPC)Mbp>
- repro14: repro14/repro14
- repro25: repro25/repro25
- repro31: repro31/repro31
- repro36: repro36/repro36
- repro46: repro46/repro46
- Resf1: Resf1<em1(IMPC)Mbp>/Resf1<em1(IMPC)Mbp>
- Rf: Rf/Rf<+>
- Rfx8: Rfx8<tm1b(EUCOMM)Hmgu>/Rfx8<tm1b(EUCOMM)Hmgu>
- Rnf114 (ring finger protein 114): Rnf114<em1Nju>/Rnf114<em1Nju> PMID:34104941
- Rspo1: Rspo1<tm1.1(KOMP)Vlcg>/Rspo1<tm1.1(KOMP)Vlcg>
- S1pr3: S1pr3<tm1b(EUCOMM)Wtsi>/S1pr3<tm1b(EUCOMM)Wtsi>
- Samd4: Samd4<m1Btlr>/Samd4<m1Btlr> PMID:24799716
- Scarb1: Scarb1<tm1Kri>/Scarb1<tm1Kri> PMID:10430941; Scarb1<tm1Kri>/Scarb1<tm1Kri> PMID:11733567; Scarb1<tm1.1Thh>/Scarb1<tm1.1Thh> PMID:16964311
- Scube1: Scube1<em1(IMPC)Rbrc>/Scube1<em1(IMPC)Rbrc>
- Setd6: Setd6<tm1.1(KOMP)Mbp>/Setd6<tm1.1(KOMP)Mbp>
- Sgo2a: Sgo2a<Gt(D025B05)Wrst>/Sgo2a<Gt(D025B05)Wrst> PMID:18765791
- Sgpl1: Sgpl1<Gt(ROSA)78Sor>/Sgpl1<Gt(ROSA)78Sor> PMID:19056881
- Sh3pxd2b: Sh3pxd2b<nee>/Sh3pxd2b<nee> PMID:19669234
- Sharpin: Sharpin<cpdm>/Sharpin<cpdm> PMID:8362989
- Sik3: Sik3<tm1a(EUCOMM)Hmgu>/Sik3<tm1a(EUCOMM)Hmgu>
- sims: sims/sims
- Sirt1: Sirt1<tm1Mcby>/Sirt1<tm1Mcby> PMID:17877786
- smc: smc/smc
- Smc1b: Smc1b<m1Ham>/Smc1b<m1Ham> PMID:19491376; Smc1b<tm1Jess>/Smc1b<tm2.2Jess> PMID:20817531
- Sod1: Sod1<tm1Leb>/Sod1<tm1Leb> PMID:9724058
- Sohlh1: Sohlh1<tm1Rajk>/Sohlh1<tm1Rajk> PMID:16690745
- Sohlh2: Sohlh2<tm1Miya>/Sohlh2<tm1Miya> PMID:19014927; Sohlh2<tm1Rajk>/Sohlh2<tm1Rajk> PMID:18753606
- Spata22: Spata22<repro42>/Spata22<repro42> PMID:22011390; Spata22<tm1b(KOMP)Wtsi>/Spata22<tm1b(KOMP)Wtsi>; Spata22<repro42>/Spata22<tm1a(KOMP)Wtsi> PMID:28297563; 2 more
- Spdya: Spdya<tm1.1Klad>/Spdya<tm1.1Klad> PMID:28031483
- Spidr (scaffolding protein involved in DNA repair): Spidr<tm1b(EUCOMM)Hmgu>/Spidr<tm1b(EUCOMM)Hmgu>
- Spo11: Spo11<tm1Rdco>/Spo11<tm1Rdco> PMID:11106738; Spo11<tm1Mjn>/Spo11<tm1Mjn> PMID:11106739; Spo11<tm1Nki>/Spo11<tm1Nki> PMID:21807948; 1 more
- Src: Src<tm1Sor>/Src<tm1Sor> PMID:16107610
- Sry: X/Sry<em1Takas> PMID:24190364
- st (shaker-short): st/st PMID:16577598
- Stag3: Stag3<tm1e.1(KOMP)Wtsi>/Stag3<tm1e.1(KOMP)Wtsi>
- Sting1: Sting1<tm1.1(KOMP)Mbp>/Sting1<tm1.1(KOMP)Mbp>
- Stk36 (serine/threonine kinase 36): Stk36<tm1Lex>/Stk36<tm1Lex> PMID:21746835
- Sun1 (Sad1 and UNC84 domain containing 1): Sun1<tm1Mhan>/Sun1<tm1Mhan> PMID:17543860; Sun1<tm1.1Ktj>/Sun1<tm1.1Ktj> PMID:19211677; Sun1<tm1b(EUCOMM)Wtsi>/Sun1<tm1b(EUCOMM)Wtsi>
- Swsap1 (SWIM type zinc finger 7 associated protein 1): Swsap1<em1Mjn>/Swsap1<em1Mjn> PMID:30305635
- Syce1: Syce1<tm1Hgu>/Syce1<tm1Hgu> PMID:19247432; Syce1<tm1b(KOMP)Wtsi>/Syce1<tm1b(KOMP)Wtsi>
- Syce2: Syce2<Gt(FHCRC-GT-S8-7E1)Sor>/Syce2<Gt(FHCRC-GT-S8-7E1)Sor> PMID:17339376; Syce2<em1(IMPC)Tcp>/Syce2<em1(IMPC)Tcp>
- Syce3 (synaptonemal complex central element protein 3): Syce3<tm1Rben>/Syce3<tm1Rben> PMID:21637789
- Sycp1: Sycp1<tm1Aps>/Sycp1<tm1Aps> PMID:15937223
- Tacr3: Tacr3<em1(IMPC)J>/Tacr3<em1(IMPC)J>
- Taf4b: Taf4b<tm1Rtj>/Taf4b<tm1Rtj> PMID:11557891
- Tal: Tal/Tal
- Tbccd1: Tbccd1<tm1b(EUCOMM)Hmgu>/Tbccd1<tm1b(EUCOMM)Hmgu>
- Tbpl2 (TATA box binding protein like 2): Tbpl2<tm1.1Lzt>/Tbpl2<tm1.1Lzt> PMID:19759265
- Tcf3: Tcf3<tm1Zhu>/Tcf3<tm1Zhu> PMID:9584174; Tcf3<tm2Wein>/Tcf3<tm2Wein> PMID:9584174; Tcf3<tm1Wein>/Tcf3<tm1Wein> PMID:9584174
- Tent5a (terminal nucleotidyltransferase 5A): Tent5a<em1Adki>/Tent5a<em1Adki> PMID:38909026
- Tent5b (terminal nucleotidyltransferase 5B): Tent5b<em3Adki>/Tent5b<em3Adki> PMID:38909026
- Terb1: Terb1<tm1a(KOMP)Mbp>/Terb1<tm1a(KOMP)Mbp> PMID:24413433
- Terb2 (telomere repeat binding bouquet formation protein 2): Terb2<em1Leim>/Terb2<em1Leim> PMID:30718482; Terb2<em2Leim>/Terb2<em2Leim> PMID:30718482
- Tex12: Tex12<tm1Hoog>/Tex12<tm1Hoog> PMID:18611960
- Tial1: Tial1<tm1Mst>/Tial1<tm1Mst> PMID:9482885
- Tle6: Tle6<tm1Lil>/Tle6<tm1Lil> PMID:25208553
- Tmc7: Tmc7<em1(IMPC)Mbp>/Tmc7<em1(IMPC)Mbp>
- Tmco1: Tmco1<em1(IMPC)J>/Tmco1<em1(IMPC)J>
- Tmem248: Tmem248<tm1.1(KOMP)Vlcg>/Tmem248<tm1.1(KOMP)Vlcg>
- Tmprss6: Tmprss6<msk>/Tmprss6<msk> PMID:18451267; Tmprss6<tm1Otin>/Tmprss6<tm1Otin> PMID:18523150
- Tnfaip6: Tnfaip6<tm1Cful>/Tnfaip6<tm1Cful> PMID:12668637
- Topors: Topors<em1(IMPC)J>/Topors<em1(IMPC)J>
- Traf3ip2: Traf3ip2<adjm>/Traf3ip2<adjm> PMID:20660351
- Trappc2l: Trappc2l<em1(IMPC)Mbp>/Trappc2l<em1(IMPC)Mbp>
- Trim37 (tripartite motif-containing 37): Trim37<Gt(RRO307)Byg>/Trim37<Gt(RRO307)Byg> PMID:27044324
- Trip13: Trip13<tm1.1(KOMP)Vlcg>/Trip13<tm1.1(KOMP)Vlcg>; Trip13<em1(IMPC)J>/Trip13<em1(IMPC)J>
- Trp73: Trp73<tm1Fmc>/Trp73<tm1Fmc> PMID:10716451; Trp73<tm1Mak>/Trp73<tm1Mak> PMID:18805989
- Tshb: Tshb<tm1Hru>/Tshb<tm1Hru> PMID:23758111
- Tshr: Tshr<hyt>/Tshr<hyt> PMID:7209519
- Ttpa: Ttpa<tm1Far>/Ttpa<tm1Far> PMID:11095717; Ttpa<tm1Hsz>/Ttpa<tm1Hsz> PMID:11076932
- Ty: Ty/Ty<+>
- Ubb: Ubb<tm1Rrk>/Ubb<tm1Rrk> PMID:18070917
- Ube2a: Ube2a<tm1Agr>/Ube2a<tm1Agr> PMID:15169909; Ube2a<tm1.1(KOMP)Vlcg>/Ube2a<tm1.1(KOMP)Vlcg>
- Ube2j2: Ube2j2<em1(IMPC)Rbrc>/Ube2j2<em1(IMPC)Rbrc>
- Ube2s: Ube2s<tm1.1Smoc>/Ube2s<tm1.1Smoc> PMID:38546043
- Uchl1: Uchl1<tm1Dgen>/Uchl1<tm1Dgen> PMID:39667488
- Uhrf2: Uhrf2<tm1b(EUCOMM)Wtsi>/Uhrf2<tm1b(EUCOMM)Wtsi>
- uns: uns/uns
- ur: ur/ur
- us: us/us PMID:7906966
- Usp14: Usp14<ax-J>/Usp14<ax-J>
- Vangl2: Vangl2<Lp>/Vangl2<+> PMID:20562861; Vangl2<Lp>/Vangl2<+> PMID:25218921
- Vdr: Vdr<tm1Ska>/Vdr<tm1Ska> PMID:11385068
- Vegfa: Vegfa<tm2Pec>/Vegfa<tm2Pec> PMID:11381259
- Vrk1: Vrk1<Gt(RRR178)Byg>/Vrk1<Gt(RRR178)Byg> PMID:19696012; Vrk1<Gt(RRR178)Byg>/Vrk1<Gt(RRR178)Byg> PMID:21277975
- Vsx2: Vsx2<or-2J>/Vsx2<or-2J>
- Wdr62 (WD repeat domain 62): Wdr62<tm3a(EUCOMM)Hmgu>/Wdr62<tm3a(EUCOMM)Hmgu> PMID:34059773
- Wnt7a: Wnt7a<px>/Wnt7a<px>; Wnt7a<tm1Amc>/Wnt7a<tm1Amc> PMID:9790192; Wnt7a<px-r>/Wnt7a<px-r>; 2 more
- Wsb2: Wsb2<tm1b(EUCOMM)Hmgu>/Wsb2<tm1b(EUCOMM)Hmgu>
- Xrcc5: Xrcc5<em1(IMPC)Ccpcz>/Xrcc5<em1(IMPC)Ccpcz>
- Ybx2: Ybx2<tm1Nbh>/Ybx2<tm1Nbh> PMID:15824319
- Ythdc2: Ythdc2<em1Chhe>/Ythdc2<em1Chhe> PMID:28809393; Ythdc2<em2Chhe>/Ythdc2<em2Chhe> PMID:28809393; Ythdc2<em1Embrp>/Ythdc2<em1Embrp> PMID:29033321; 4 more
- Ythdf2: Ythdf2<tm1.2Doca>/Ythdf2<tm1.2Doca> PMID:28867294; Ythdf2<em2Jhha>/Ythdf2<em2Jhha> PMID:32943573
- Ywhae: Ywhae<tm2.2Awb>/Ywhae<tm2.2Awb> PMID:31640562
- Zar1: Zar1<tm1Zuk>/Zar1<tm1Zuk> PMID:12539046; Zar1<em1Hyfn>/Zar1<em1Hyfn> PMID:31598710
- Zcwpw1: Zcwpw1<em1Kliu>/Zcwpw1<em1Kliu> PMID:31453335; Zcwpw1<em1(IMPC)Tcp>/Zcwpw1<em1(IMPC)Tcp> PMID:32744506
- Zeb1: Zeb1<Tw>/Zeb1<+> PMID:10669096
- Zfp296: Zfp296<tm1Miya>/Zfp296<tm1Miya> PMID:28963472
- Zfp36l2: Zfp36l2<tm1Pjb>/Zfp36l2<tm1Pjb> PMID:15342461
- Zglp1: Zglp1<tm1Eem>/Zglp1<tm1Eem> PMID:16982049
- Zp2: Zp2<tm1Dean>/Zp2<tm1Dean> PMID:11245577
- Zp3: Zp3<tm1Dean>/Zp3<tm1Dean> PMID:8787763; Zp3<tm1Pmw>/Zp3<tm1Pmw> PMID:8643592
- Zrsr2: Zrsr2<em1(IMPC)Mbp>/Zrsr2<em1(IMPC)Mbp>
- Zscan21: Zscan21<tm2b(EUCOMM)Wtsi>/Zscan21<tm2b(EUCOMM)Wtsi>
- Zswim7: Zswim7<em1Mjn>/Zswim7<em1Mjn> PMID:30305635
